Gene signatures from one study
Organism: Homo sapiens
Source: MSigDB 2026.2.Hs, vaccine response

10 genes: TRBV15, TRBV5-3, TRBV20-1, TRBJ1-5, TRBV19, TRBV14, TRBJ1-4, TRBV4-3, TRBV10-3, TRBJ2-1
These are: Genes down-regulated in CD4-positive, alpha-beta memory T cell CD4-positive T cell vs naive CD4-positive T cell in seniors (52-75) after exposure to Zostavax , time point 7 to 9D. Comment: Table S3. BV and BJ gene segment usage in VZV-reactive CD4 T cells compared to naive and memory CD4 T cells (FDR <= 0.1). Source: Table S3.
Set name: QI_CD4_POSITIVE_ALPHA_BETA_MEMORY_T_CELL_ZOSTAVAX_AGE_52_75YO_CD4_T_CELL_VS_NAIVE_CD4_T_CELL_7_TO_9DY_DN

8 genes: TRBV20-1, TRBV14, TRBV15, TRBV4-3, TRBJ2-1, TRBV5-3, TRBV19, TRBV10-3
These are: Genes down-regulated in naive T cell CD4-positive T cell vs naive CD4-positive T cell in seniors (52-75) after exposure to Zostavax , time point 7 to 9D. Comment: Table S3. BV and BJ gene segment usage in VZV-reactive CD4 T cells compared to naive and memory CD4 T cells (FDR <= 0.1). Source: Table S3.
Set name: QI_NAIVE_T_CELL_ZOSTAVAX_AGE_52_75YO_CD4_T_CELL_VS_NAIVE_CD4_T_CELL_7_TO_9DY_DN

7 genes: TRBV12-4, TRBV5-4, TRBV5-5, TRBV5-8, TRBV6-1, TRBV7-3, TRBV7-4
These are: Genes up-regulated in naive T cell CD4-positive T cell vs naive CD4-positive T cell in seniors (52-75) after exposure to Zostavax , time point 7 to 9D. Comment: Table S3. BV and BJ gene segment usage in VZV-reactive CD4 T cells compared to naive and memory CD4 T cells (FDR <= 0.1). Source: Table S3.
Set name: QI_NAIVE_T_CELL_ZOSTAVAX_AGE_52_75YO_CD4_T_CELL_VS_NAIVE_CD4_T_CELL_7_TO_9DY_UP

Publication: Qi Q et al., PMID 27030598
Abstract: Diversity and size of the antigen-specific T cell receptor (TCR) repertoire are two critical determinants for successful control of chronic infection. Varicella zoster virus (VZV) that establishes latency during childhood can escape control mechanisms, in particular with increasing age. We examined the TCR diversity of VZV-reactive CD4 T cells in individuals older than 50 years by studying three identical twin pairs and three unrelated individuals before and after vaccination with live attenuated VZV. Although all individuals had a small number of dominant T cell clones, the breadth of the VZV-specific repertoire differed markedly. A genetic influence was seen for the sharing of individual TCR sequences from antigen-reactive cells but not for repertoire richness or the selection of dominant clones. VZV vaccination favored the expansion of infrequent VZV antigen-reactive TCRs, including those from naive T cells with lesser boosting of dominant T cell clones. Thus, vaccination does not reinforce the in vivo selection that occurred during chronic infection but leads to a diversification of the VZV-reactive T cell repertoire. However, a single-booster immunization seems insufficient to establish new clonal dominance. Our results suggest that repertoire analysis of antigen-specific TCRs can be an important readout to assess whether a vaccination was able to generate memory cells in clonal sizes that are necessary for immune protection.
